# GOBP_EPITHELIAL_TO_MESENCHYMAL_TRANSITION

Organism: Homo sapiens
Source: MSigDB 2026.2.Hs, GO biological process

epithelial to mesenchymal transition

Members (175):
FOXA1, ZNF703, MIR519D, IL17RD, HGF, ROCK1, HMGA2, EMP2, HPN, CHRD, MIR19A, MAD2L2, SPRED3, NOTCH1, MIR21, PTK2, MIR326, NKX2-1, TWIST1, GREM1, MARK1, MSX1, WWTR1, POLR1B, KDM1A,
WNT4, MIR145, TRIM28, TGFBR3L, S100A4, TASOR, TGFBR3, TGFB3, LRG1, SLC39A6, MIR130A, SPRED2, SDHAF2, SLC39A10, DAB2, FOXC1, ADIPOR1, TCF7L2, MIR379, SOX9, COL1A1, MIR302B, FERMT2, SPSB3, NCAM1,
HEY1, GSC, TGFBR2, DDX5, IL6, SDCBP, BAMBI, LOXL2, OVOL2, LRP6, EPHA4, FOXM1, HNRNPAB, MDK, APLF, NOLC1, FOXF2, PDPN, QKI, DAB2IP, GLIPR2, EPHA3, MIR204, LEF1, BMP7,
SMAD3, MIR142, OLFM1, SPRY2, ROCK2, TBX20, NOTCH4, MIR221, ELL3, SP6, NOG, MIR29B1, EDNRA, IGF1, FOXA2, MIR144, AKNA, USF3, PTEN, DLG5, PPP2CA, IL1B, AXIN2, MIR149, FGFR1,
SFRP2, PDCD4, ALX1, JAG1, EFNA1, MTOR, AMELX, MCRIP1, PDCD6, TCOF1, SACK1D, HIF1A, SNAI1, BMP5, MIR202, LOXL3, MIR222, FGF8, SMAD2, VEGFA, SPRED1, PEF1, SMAD4, CTNNB1, TIAM1,
ACVR1, GATA3, AGT, CRB2, FGFR2, EPB41L5, WNT8A, ISL1, EZH2, HAS2, HEYL, SNAI2, MIR18A, TGFBR1, TBX5, SMAD7, DDX17, MIR19B1, MIR590, FUZ, VASN, BMP4, MIR573, SFRP1, KAT8,
SPRY1, TGFB1, TGFB1I1, DSG2, HEY2, EDN1, LDLRAD4, CUL7, RGCC, GCNT2, KLHL12, BMP2, TBX3, GSK3B, ADAM8, RBPJ, WNT5A, ENG, MIR372, ZNF750, EOMES, BCL9L, FBXO11, TGFB2, KBTBD8

Exact source: GO:0001837
